# autosomal recessive spinocerebellar ataxia 32

Organism: Drosophila melanogaster
Source: Alliance of Genome Resources disease annotations
Evidence codes: IEA electronic annotation

An autosomal recessive cerebellar ataxia characterized by onset of gait ataxia in the second or third decade of life that has material basis in homozygous or compound heterozygous mutation in the PRDX3 gene on chromosome 10q26.

Associated genes (1):
- Prx3 (Peroxiredoxin 3): implicated, CEC (P{GD11779}unspecified) PMID:33889951; CEA (P{GD11779}unspecified) PMID:33889951 | implicated via orthology, IEA based on PRDX3 (Hsa), prdx3 (Dre)

Identifier: DOID:0070413
Synonyms: SCAR32
Parent terms: is a autosomal recessive cerebellar ataxia
